Protocadherins (PCDH)
Homo sapiens, HGNC gene groups

The protocadherin (PCDH) gene family encodes proteins with an ectodomain comprising six or seven cadherin repeats with high sequence conservation within the family and weaker homology to the cadherin repeats of members of the major cadherin family. Further, protocadherins have a single transmembrane domain and a distinct, protocadherin-specific, cytoplasmic domain. Protocadherins can be further subdivided into clustered and non-clustered protocadherins on the basis of particular genomic organizations. References: PMID:28268172.

Identifier: HGNC group 19
Parent terms: subgroup of Cadherins
Child terms with annotated genes: Clustered protocadherins (64); Non-clustered protocadherins (12)

Clustered protocadherins (64):
- PCDHA1 (protocadherin alpha 1)
- PCDHA10 (protocadherin alpha 10)
- PCDHA11 (protocadherin alpha 11)
- PCDHA12 (protocadherin alpha 12)
- PCDHA13 (protocadherin alpha 13)
- PCDHA14 (protocadherin alpha 14 (pseudogene))
- PCDHA2 (protocadherin alpha 2)
- PCDHA3 (protocadherin alpha 3)
- PCDHA4 (protocadherin alpha 4)
- PCDHA5 (protocadherin alpha 5)
- PCDHA6 (protocadherin alpha 6)
- PCDHA7 (protocadherin alpha 7)
- PCDHA8 (protocadherin alpha 8)
- PCDHA9 (protocadherin alpha 9)
- PCDHA@ (protocadherin alpha cluster, complex locus)
- PCDHAC1 (protocadherin alpha subfamily C, 1)
- PCDHAC2 (protocadherin alpha subfamily C, 2)
- PCDHACT (protocadherin alpha constant)
- PCDHB1 (protocadherin beta 1)
- PCDHB10 (protocadherin beta 10)
- PCDHB11 (protocadherin beta 11)
- PCDHB12 (protocadherin beta 12)
- PCDHB13 (protocadherin beta 13)
- PCDHB14 (protocadherin beta 14)
- PCDHB15 (protocadherin beta 15)
- PCDHB16 (protocadherin beta 16)
- PCDHB17P (protocadherin beta 17 pseudogene)
- PCDHB18P (protocadherin beta 18 pseudogene)
- PCDHB19P (protocadherin beta 19 pseudogene)
- PCDHB2 (protocadherin beta 2)
- PCDHB3 (protocadherin beta 3)
- PCDHB4 (protocadherin beta 4)
- PCDHB5 (protocadherin beta 5)
- PCDHB6 (protocadherin beta 6)
- PCDHB7 (protocadherin beta 7)
- PCDHB8 (protocadherin beta 8)
- PCDHB9 (protocadherin beta 9)
- PCDHB@ (protocadherin beta cluster)
- PCDHG@ (protocadherin gamma cluster)
- PCDHGA1 (protocadherin gamma subfamily A, 1)
- PCDHGA10 (protocadherin gamma subfamily A, 10)
- PCDHGA11 (protocadherin gamma subfamily A, 11)
- PCDHGA12 (protocadherin gamma subfamily A, 12)
- PCDHGA2 (protocadherin gamma subfamily A, 2)
- PCDHGA3 (protocadherin gamma subfamily A, 3)
- PCDHGA4 (protocadherin gamma subfamily A, 4)
- PCDHGA5 (protocadherin gamma subfamily A, 5)
- PCDHGA6 (protocadherin gamma subfamily A, 6)
- PCDHGA7 (protocadherin gamma subfamily A, 7)
- PCDHGA8 (protocadherin gamma subfamily A, 8)
- PCDHGA9 (protocadherin gamma subfamily A, 9)
- PCDHGB1 (protocadherin gamma subfamily B, 1)
- PCDHGB2 (protocadherin gamma subfamily B, 2)
- PCDHGB3 (protocadherin gamma subfamily B, 3)
- PCDHGB4 (protocadherin gamma subfamily B, 4)
- PCDHGB5 (protocadherin gamma subfamily B, 5)
- PCDHGB6 (protocadherin gamma subfamily B, 6)
- PCDHGB7 (protocadherin gamma subfamily B, 7)
- PCDHGB8P (protocadherin gamma subfamily B, 8 pseudogene)
- PCDHGB9P (protocadherin gamma subfamily B, 9 pseudogene)
- PCDHGC3 (protocadherin gamma subfamily C, 3)
- PCDHGC4 (protocadherin gamma subfamily C, 4)
- PCDHGC5 (protocadherin gamma subfamily C, 5)
- PCDHGCT (protocadherin gamma constant)

Non-clustered protocadherins (12):
PCDH1, PCDH8, PCDH11X, PCDH9, PCDH12, PCDH11Y, PCDH19, PCDH10, PCDH20, PCDH18, PCDH7, PCDH17
